microRNA set: mononuclear cell migration (GO:0071674)
Species: Homo sapiens
Database: miEAA, GO Annotations indirect mature

microRNAs (3):
hsa-miR-128-3p, hsa-miR-424-3p, hsa-miR-744-5p
